# UCCCCAG

Organism: Homo sapiens
Source: miEAA, miRBase Seed family mature

microRNAs (1):
- hsa-miR-2355-5p
